Erythrocyte, Subcutaneous adipose tissue
Mus musculus, CellMarker 2.0

Cell Ontology: CL:0000232
Papers: Asc-1 regulates white versus beige adipocyte fate in a subcutaneous stromal cell population. Nature communications 2021 (PMID 33707431)
Tissue: Subcutaneous adipose tissue
Condition: normal

Marker genes (1):
- Gypa (glycophorin A): experiment (PMID 33707431)
